protein kinase regulator activity
Rattus norvegicus, Gene Ontology annotations

Modulates the activity of a protein kinase, an enzyme which phosphorylates a protein.

Identifier: GO:0019887
Parent terms: is a kinase regulator activity
Child terms with annotated genes: protein kinase inhibitor activity (86); cAMP-dependent protein kinase regulator activity (11); phosphorylase kinase regulator activity (1); calcium-dependent protein kinase regulator activity (5); cyclin-dependent protein kinase regulator activity (47); protein kinase activator activity (139); eukaryotic elongation factor-2 kinase regulator activity (1)
Aspect: molecular function
Evidence codes: IBA biological aspect of ancestor; IDA direct assay; IEA electronic annotation; ISO sequence orthology; ISS sequence or structural similarity; TAS traceable author statement

Genes annotated directly (13):
- Ankrd54 (ankyrin repeat domain 54): enables, IBA; ISO
- Apc (APC regulator of WNT signaling pathway): enables, ISS; ISO
- Cdc37 (cell division cycle 37, HSP90 cochaperone): contributes to, ISO
- Csnk2b (casein kinase 2 beta): enables, IEA; IBA
- Hsp90ab1 (heat shock protein 90 alpha family class B member 1): contributes to, ISO
- Kidins220 (kinase D-interacting substrate 220): enables, IDA PMID:11150334; IBA
- Prkag1 (protein kinase AMP-activated non-catalytic subunit gamma 1): enables, IDA PMID:21399626; IBA; IEA; ISO
- Prkag2 (protein kinase AMP-activated non-catalytic subunit gamma 2): enables, IBA; IEA; ISO
- Prkag3 (protein kinase AMP-activated non-catalytic subunit gamma 3): enables, IBA; IEA; ISO
- Ptprc (protein tyrosine phosphatase, receptor type, C): enables, TAS PMID:12496963
- Rac2 (Rac family small GTPase 2): enables, IEA; ISO
- Rgcc (regulator of cell cycle): enables, ISO
- Ttn (titin): enables, ISO

Genes annotated directly: enables, IBA (4):
Atg13, Gcn1, Prr5, Prr5l

Further genes annotated to more specific terms (236):
Abi1, Abl1, Acsl1, Adipoq, Afap1l2, Agap2, Agrn, Ahsg, Ajuba, Akt1, Akt1s1, Alk, Alkal1, Alkal2, Als2, Angpt4, Ankle2, Ankrd42, Areg, Atad3a, Axin1, Btc, Cab39, Cab39l, Calm1,
Calm2, Calm3, Camk2n1, Camk2n2, Camkk2, Casp3, Cav1, Ccdc88a, Ccl5, Ccna1, Ccna2, Ccnb1, Ccnb2, Ccnb3, Ccnc, Ccnd1, Ccnd2, Ccnd3, Ccne1, Ccne2, Ccnf, Ccng1, Ccnh, Ccni, Ccnjl,
Ccnk, Ccnl1, Ccnl2, Ccno, Ccnq, Ccnt1, Ccnt2, Ccny, Cd24, Cd40lg, Cdk5r1, Cdk5r2, Cdkn1a, Cdkn1b, Cdkn1c, Cdkn2a, Cdkn2b, Cdkn2c, Cdkn2d, Cep43, Cib1, Cit, Cks1b, Cks1l, Cks2,
Cks2l1, Cnot12, Cnppd1, Dab2ip, Daxx, Dazap2, Dbf4, Ddx3x, Dele1, Deptor, Dgkq, Dnajc3, Dus2, Dusp22, Dusp3, Egf, Egfr, ENSRNOG00000068484, Epo, Erbb3, Ercc6, Ereg, Etaa1, Fam20a, Fermt2,
Ghr, Ghrl, Gprc5b, Gprc5c, Gprc5d, Grem1, Grm5, Gskip, Gstp1, Hbegf, Hexim1, Hexim2, Hmgb1, Hspa5, Hspb1, Htr2a, Htra2, Hyal2, Ibtk, Igf1, Igf2, Il6st, Inca1, Inka1, Inka2,
Insr, Iqgap1, Irgm, Itprip, Kat2b, Lgals5, Lilrb4, LOC100360522, LOC120102505, LOC134479283, LOC134486336, Lrp6, Ltf, Ltk, Macroh2a1, Map2k1, Map2k2, Map3k12, Map3k13, Map3k20, Mapk8ip2, Mapre3, Mbip, Mlst8, Mnat1,
Mob1a, Mob1al1, Mob1b, Mob3a, Mob3c, Mt3, Mtcp1, Nbn, Nck1, Nckap1l, Ncs1, Nek9, Ngf, Nolc1, Npm1, Nrg1, P2rx7, Pak2, Parp16, Parp6, Parp8, Parva, Pde8a, Pik3ca, Pim1,
Pja2, Pkia, Pkib, Pkig, Ppef2, Ppp5c, Prex1, Prkaa1, Prkar1a, Prkar1b, Prkar2a, Prkar2b, Prkcd, Prkch, Prkrip1, Ptprb, Qars1, Rab13, Rack1, Rad50, Rasip1, Rgccl1, Rheb, Rhebl1, Rictor,
Rplp1, Rplp1l1, Rptor, Sap30bp, Sav1, Sh3bp5, Slc27a1, Smcr8, Socs3, Spdya, Spred1, Spred2, Spry1, Spry2, Spry3, Spry4, Stap1, Stk11, Strada, Stradb, Tab1, Taok1, Tcl1a, Tesk1, Tgfb1,
Tom1l1, Topbp1, Tpx2, Trib1, Trib3, Vegfa, Vldlr, Wnk1, Wnt11, Ywhab, Ywhae
